Organism: Homo sapiens
Source: Harmonizome dataset HMDB Metabolites of Enzymes
Set type: metabolite
Association: protein-metabolite associations by manual literature curation
Measurement: association by literature curation

Genes (34):
- APOA1 (apolipoprotein A1)
- APOA4 (apolipoprotein A4)
- APOA5 (apolipoprotein A5)
- APOB (apolipoprotein B)
- APOC3 (apolipoprotein C3)
- APOE (apolipoprotein E)
- CD36 (CD36 molecule (CD36 blood group))
- CEL (carboxyl ester lipase)
- CES1 (carboxylesterase 1)
- CETP (cholesteryl ester transfer protein)
- CPT1A (carnitine palmitoyltransferase 1A)
- CPT1B (carnitine palmitoyltransferase 1B)
- CPT2 (carnitine palmitoyltransferase 2)
- DGAT1 (diacylglycerol O-acyltransferase 1)
- DGAT2 (diacylglycerol O-acyltransferase 2)
- LIPA (lipase A, lysosomal acid type)
- LIPC (lipase C, hepatic type)
- LIPE (lipase E, hormone sensitive type)
- LIPF (lipase F, gastric type)
- LIPG (lipase G, endothelial type)
- LPL (lipoprotein lipase)
- MGLL (monoglyceride lipase)
- MOGAT1 (monoacylglycerol O-acyltransferase 1)
- MOGAT2 (monoacylglycerol O-acyltransferase 2)
- MOGAT3 (monoacylglycerol O-acyltransferase 3)
- MTTP (microsomal triglyceride transfer protein)
- P4HB (prolyl 4-hydroxylase subunit beta)
- PLB1 (phospholipase B1)
- PNLIP (pancreatic lipase)
- PNLIPRP1 (pancreatic lipase related protein 1)
- PNLIPRP2 (pancreatic lipase related protein 2 (gene/pseudogene))
- PNPLA3 (patatin like domain 3, 1-acylglycerol-3-phosphate O-acyltransferase)
- PNPLA4 (patatin like domain 4, phospholipase and triacylglycerol lipase)
- SLC27A1 (solute carrier family 27 member 1)

Set: TG(20:1(11Z)/22:5(4Z,7Z,10Z,13Z,16Z)/20:3(5Z,8Z,11Z))
Link: http://www.hmdb.ca/metabolites/HMDB50719
